# Flunitrazepam

Organism: Homo sapiens
Source: Harmonizome dataset DrugBank Drug Targets
Set type: drug
Association: protein-drug associations by manual literature curation
Measurement: association by literature curation

Genes (12):
CYP2A6, CYP2B6, CYP2E1, GABRA2, GABRA3, GABRA4, GABRA5, GABRA6, TSPO, UGT1A1, UGT1A3, UGT2B7

Link: http://www.drugbank.ca/drugs/DB01544
